# chondroitin sulfate proteoglycan biosynthetic process (GO:0050650)

Organism: Caenorhabditis elegans
Source: WormEnrichr library GO Biological Process AutoRIF
Set type: genes linked to the term through PubMed papers that mention both

Genes (12):
- sqv-1 (UDP-glucuronate decarboxylase)
- sqv-6 (Xylosyltransferase sqv-6;protein xylosyltransferase)
- sqv-7 (UDP-sugar transporter sqv-7)
- sqv-5 (Chondroitin sulfate synthase sqv-5;Hexosyltransferase)
- chhy-1 (Chondroitin hydrolase)
- cpg-1 (Chondroitin proteoglycan 1)
- lon-2 (LONg)
- chst-1 (Carbohydrate sulfotransferase chst-1)
- cpg-2 (Chondroitin proteoglycan-2)
- sqv-2 (Beta-1,3-galactosyltransferase sqv-2)
- sqv-4 (UDP-glucose 6-dehydrogenase)
- gpn-1 (GlyPicaN)
